Organism: Homo sapiens
Source: miEAA, NPInter mature

microRNAs (1):
hsa-miR-23b-3p

microRNA set: HERC3
